GO term: negative regulation of transforming growth factor beta3 production
Species: Mus musculus
Database: Gene Ontology annotations
Description: Any process that stops, prevents, or reduces the frequency, rate, or extent of production of transforming growth factor-beta3.
Identifier: GO:0032913
Synonyms: down regulation of transforming growth factor-beta3 production; down-regulation of transforming growth factor-beta3 production; downregulation of transforming growth factor-beta3 production; negative regulation of TGF-B3 production; negative regulation of TGFB3 production; negative regulation of transforming growth factor-beta3 production
Parent terms: is a regulation of transforming growth factor beta3 production; is a negative regulation of transforming growth factor beta production
Regulates: negatively regulates transforming growth factor beta3 production
Aspect: biological process
Evidence codes: IEA electronic annotation; ISO sequence orthology; ISS sequence or structural similarity

Genes annotated directly (1):
- Cd24a (CD24a antigen): involved in, ISS; IEA; ISO; ISS PMID:16930538
